Organism: Homo sapiens
Source: Orphanet rare diseases and associated genes

Associated genes (1):
- GJC2 (gap junction protein gamma 2): disease-causing germline mutation(s), PMID:29906362 PMID:20537300

Disease: GJC2-related late-onset primary lymphedema
A rare genetic primary lymphedema characterized by lymphedema of all four limbs with age of onset ranging from birth to adulthood. Manifestations are of variable severity, and upper limb involvement may develop only later in the disease course. Recurrent episodes of cellulitis and skin infections are observed in severe cases. Varicose veins and venous incompetence have been reported in association.
Identifier: ORPHA:568051
Parent terms: is a Late-onset primary lymphedema without systemic or visceral involvement
